microRNA set: negative regulation of cellular response to testosterone stimulus (GO:2000655)
Species: Mus musculus
Database: miEAA, GO Annotations indirect mature

microRNAs (12):
mmu-miR-7b-5p mmu-miR-200a-3p mmu-miR-204-5p mmu-miR-195a-5p mmu-miR-29b-3p mmu-miR-199a-5p mmu-miR-138-5p mmu-miR-34a-5p mmu-miR-9-5p mmu-miR-22-3p mmu-miR-146b-5p mmu-miR-217-5p
